Organism: Danio rerio
Source: ZFIN single-gene phenotypes, by affected structure or process
Aspect: biological process

Genes whose perturbation gives this phenotype (4):
- slc2a2 (solute carrier family 2 member 2): (disrupted) AB/TL + MO1-slc2a2 ZDB-PUB-141009-5
- slc2a1a (solute carrier family 2 member 1a): (decreased rate) WT + MO1-slc2a1a ZDB-PUB-100408-8; (decreased rate) WT + MO1-slc2a1a ZDB-PUB-060323-23
- akt2 (AKT serine/threonine kinase 2): (decreased rate) WT + MO1-akt2 ZDB-PUB-100408-8
- slc2a3a (solute carrier family 2 member 3a): (decreased process quality) WT + MO1-slc2a3a ZDB-PUB-110110-4

Further genes annotated to more specific terms (1):
- slc2a12 (solute carrier family 2 member 12)

Phenotype: D-glucose import across plasma membrane
The directed movement of D-glucose from outside of a cell, across the plasma membrane and into the cytosol.
Identifier: GO:0098708
Synonyms: glucose import across plasma membrane; glucose import into cell
Parent terms: is a hexose import across plasma membrane; is a D-glucose transmembrane transport
Child terms with annotated genes: glucose import in response to insulin stimulus (1)
